GO term: L-proline import across plasma membrane
Species: Xenopus tropicalis
Database: Gene Ontology annotations
Description: The directed movement of L-proline from outside of a cell, across the plasma membrane and into the cytosol.
Identifier: GO:1904271
Synonyms: L-proline import into cell
Parent terms: is a L-proline transmembrane transport; is a proline import across plasma membrane
Aspect: biological process
Evidence codes: IBA biological aspect of ancestor; ISS sequence or structural similarity

Genes annotated directly (2):
- slc38a2 (solute carrier family 38 member 2): acts upstream of or within, ISS
- slc6a20 (solute carrier family 6 (proline IMINO transporter), member 20): involved in, IBA
